# megakaryocyte development

Organism: Danio rerio
Source: Gene Ontology annotations
Aspect: biological process
Evidence codes: IMP mutant phenotype

The process whose specific outcome is the progression of a megakaryocyte cell over time, from its formation to the mature structure. Megakaryocyte development does not include the steps involved in committing a cell to a megakaryocyte fate. A megakaryocyte is a giant cell 50 to 100 micron in diameter, with a greatly lobulated nucleus, found in the bone marrow.

Genes annotated directly (1):
- npc1 (Niemann-Pick disease, type C1): acts upstream of or within, IMP PMID:23010472

Identifier: GO:0035855
Synonyms: megakaryocyte cell development
Parent terms: is a myeloid cell development; part of megakaryocyte differentiation
